Organism: Homo sapiens
Source: DisGeNET, all sources
Class: Disease or Syndrome

Score 0.3 or more (32):
- LMNA (lamin A/C)
- CAV3 (caveolin 3)
- DES (desmin)
- SGCG (sarcoglycan gamma)
- MYOT (myotilin)
- DAG1 (dystroglycan 1)
- SGCA (sarcoglycan alpha)
- TTN (titin)
- POMT2 (protein O-mannosyltransferase 2)
- FKRP (fukutin related protein)
- ANO5 (anoctamin 5)
- TRIM32 (tripartite motif containing 32)
- HNRNPDL (heterogeneous nuclear ribonucleoprotein D like)
- CRPPA (CDP-L-ribitol pyrophosphorylase A)
- CAPN3 (calpain 3)
- SGCB (sarcoglycan beta)
- SGCD (sarcoglycan delta)
- DYSF (dysferlin)
- DNAJB6 (DnaJ heat shock protein family (Hsp40) member B6)
- TCAP (titin-cap)
- POMT1 (protein O-mannosyltransferase 1)
- FKTN (fukutin)
- POMGNT1 (protein O-linked mannose N-acetylglucosaminyltransferase 1 (beta 1,2-))
- PLEC (plectin)
- DPM3 (dolichyl-phosphate mannosyltransferase subunit 3, regulatory)
- POMK (protein O-mannose kinase)
- POPDC1 (popeye domain cAMP effector 1)
- LIMS2 (LIM zinc finger domain containing 2)
- RAPSN (receptor associated protein of the synapse)
- GNE (glucosamine (UDP-N-acetyl)-2-epimerase/N-acetylmannosamine kinase)
- POMGNT2 (protein O-linked mannose N-acetylglucosaminyltransferase 2 (beta 1,4-))
- DOK7 (docking protein 7)

Score 0.1 to 0.3 (12):
- LAMA2 (laminin subunit alpha 2)
- EMD (emerin)
- TRAPPC11 (trafficking protein particle complex subunit 11)
- ACTA1 (actin alpha 1, skeletal muscle)
- DMD (dystrophin)
- FHL1 (four and a half LIM domains 1)
- HNRNPA1 (heterogeneous nuclear ribonucleoprotein A1)
- SYNE2 (spectrin repeat containing nuclear envelope protein 2)
- ASTN2 (astrotactin 2)
- SYNE1 (spectrin repeat containing nuclear envelope protein 1)
- TMEM43 (transmembrane protein 43)
- TTN-AS1 (TTN antisense RNA 1)

Score below 0.1, mostly text-mined (74):
- GMPPB (GDP-mannose pyrophosphorylase B)
- SSPN (sarcospan)
- TNPO3 (transportin 3)
- COL6A2 (collagen type VI alpha 2 chain)
- COL6A3 (collagen type VI alpha 3 chain)
- FLNC (filamin C)
- BEST1 (bestrophin 1)
- TOR1AIP1 (torsin 1A interacting protein 1)
- EIF3K (eukaryotic translation initiation factor 3 subunit K)
- PYROXD1 (pyridine nucleotide-disulphide oxidoreductase domain 1)
- AAVS1 (adeno-associated virus integration site 1)
- ACTN2 (actinin alpha 2)
- AGT (angiotensinogen)
- AQP4 (aquaporin 4)
- CALD1 (caldesmon 1)
- COL6A1 (collagen type VI alpha 1 chain)
- CTAA1 (cataract, anterior polar 1)
- CTNS (cystinosin, lysosomal cystine transporter)
- DCTN1 (dynactin subunit 1)
- EGF (epidermal growth factor)
- FXN (frataxin)
- MSTN (myostatin)
- HNRNPA2B1 (heterogeneous nuclear ribonucleoprotein A2/B1)
- HNRNPD (heterogeneous nuclear ribonucleoprotein D)
- HPS1 (HPS1 biogenesis of lysosomal organelles complex 3 subunit 1)
- HSPA4 (heat shock protein family A (Hsp70) member 4)
- DNAJB1 (DnaJ heat shock protein family (Hsp40) member B1)
- IL9 (interleukin 9)
- ILK (integrin linked kinase)
- LNPEP (leucyl and cystinyl aminopeptidase)
- MMP9 (matrix metallopeptidase 9)
- PRKN (parkin RBR E3 ubiquitin protein ligase)
- SERPINB6 (serpin family B member 6)
- PTBP1 (polypyrimidine tract binding protein 1)
- PYGM (glycogen phosphorylase, muscle associated)
- RAB27A (RAB27A, member RAS oncogene family)
- SLC3A1 (solute carrier family 3 member 1)
- TBXT (T-box transcription factor T)
- TGFB2 (transforming growth factor beta 2)
- UTRN (utrophin)
- VCP (valosin containing protein)
- ALMS1 (ALMS1 centrosome and basal body associated protein)
- HBHR (alpha-thalassemia/mental retardation syndrome, type 1)
- CFLAR (CASP8 and FADD like apoptosis regulator)
- HACD1 (3-hydroxyacyl-CoA dehydratase 1)
- RIPOR2 (RHO family interacting cell polarization regulator 2)
- ABCB6 (ATP binding cassette subfamily B member 6 (LAN blood group))
- BCAP31 (B cell receptor associated protein 31)
- FST (follistatin)
- CAP1 (cyclase associated actin cytoskeleton regulatory protein 1)
- SORBS1 (sorbin and SH3 domain containing 1)
- OBSL1 (obscurin like cytoskeletal adaptor 1)
- TARDBP (TAR DNA binding protein)
- BRD4 (bromodomain containing 4)
- SRRM2 (serine/arginine repetitive matrix 2)
- MMD (monocyte to macrophage differentiation associated)
- MYOF (myoferlin)
- RBMS3 (RNA binding motif single stranded interacting protein 3)
- FBXO40 (F-box protein 40)
- RTEL1 (regulator of telomere elongation helicase 1)
- SYTL2 (synaptotagmin like 2)
- DCAF6 (DDB1 and CUL4 associated factor 6)
- PNO1 (partner of NOB1 homolog)
- POGLUT1 (protein O-glucosyltransferase 1)
- POPDC3 (popeye domain cAMP effector 3)
- MUL1 (mitochondrial E3 ubiquitin protein ligase 1)
- SYVN1 (synoviolin 1)
- MAK16 (MAK16 homolog)
- SPATA18 (spermatogenesis associated 18)
- CBLL2 (Cbl proto-oncogene like 2)
- DNAJB1P1 (DNAJB1 pseudogene 1)
- CMYA5 (cardiomyopathy associated 5)
- H19 (H19 imprinted maternally expressed transcript)
- TRIM72 (tripartite motif containing 72)

Disease: Muscular Dystrophies, Limb-Girdle
UMLS: C0686353
